Organism: Drosophila melanogaster
Source: FlyEnrichr library GO Biological Process 2018
Set type: genes annotated to a Gene Ontology biological process

Genes (20):
Afg3l2, alphaTry, CalpC, Cbl, CG10232, CG10472, CG10477, CG13744, CG18754, CG31954, CtsK1, DppIII, Kpc1, Nep2, Nep3, Nep4, Nep5, slmb, UQCR-C1, UQCR-C2

Set: CG6508
